Organism: Rattus norvegicus
Source: Alliance of Genome Resources disease annotations
Evidence codes: IDA direct assay; IEA electronic annotation

Associated genes (11):
- Cd46 (CD46 molecule): marker via orthology, IEA based on CD46 (Hsa)
- Proc (protein C, inactivator of coagulation factors Va and VIIIa): implicated via orthology, IEA based on PROC (Hsa)
- Fga (fibrinogen alpha chain): implicated via orthology, IEA based on FGA (Hsa)
- F2 (coagulation factor II, thrombin): implicated, IDA PMID:21232185
- F8 (coagulation factor VIII): implicated via orthology, IEA based on F8 (Hsa)
- RT1-Ba (RT1 class II, locus Ba): implicated via orthology, IEA based on HLA-DQA1 (Hsa)
- Plg (plasminogen): implicated via orthology, IEA based on PLG (Hsa)
- Serpina10 (serpin family A member 10): implicated via orthology, IEA based on SERPINA10 (Hsa)
- Cd46l1 (CD46 molecule like 1): marker via orthology, IEA based on CD46 (Hsa)
- Mthfr (methylenetetrahydrofolate reductase): implicated via orthology, IEA based on MTHFR (Hsa)
- Thbd (thrombomodulin): implicated via orthology, IEA based on Thbd (Mmu)

Further genes annotated to more specific terms (24):
F7, Vwf, Serpind1, F5, F9, Hrg, F3, Plat, Elane, Habp2, RT1-Bb, Il10, Serpinc1, Hrgl1, F13a1, Cd36, Adamts13, Gp6, Pros1, Serpine1, Tnf, Il6, RT1-B, Tfpi

Disease: thrombophilia
A blood coagulation disease that is characterized by an increased tendency to form clots.
Identifier: DOID:2452
Synonyms: hypercoagulabilities; hypercoagulability; hypercoagulability state; thrombophilias
Parent terms: is a blood coagulation disease
Child terms with annotated genes: X-linked thrombophilia due to factor IX defect (1); heparin cofactor II deficiency (1); thrombophilia due to activated protein C resistance (2); thrombophilia due to HRG deficiency (2); thrombophilia due to thrombin defect (4); thrombophilia due to thrombomodulin defect (1); thrombotic thrombocytopenic purpura (7); disseminated intravascular coagulation (16); prothrombin deficiency (2); protein S deficiency (2); antithrombin III deficiency (1); protein C deficiency (2)
